# WAY-325104

Organism: Homo sapiens
Source: Probes & Drugs

Targets (13):
- ALDH1A1 (aldehyde dehydrogenase 1 family member A1): biochemical pActivity 4.7
- GAA (alpha glucosidase): biochemical pActivity 4.6
- HPGD (15-hydroxyprostaglandin dehydrogenase): biochemical pActivity 4.55
- KDM4E (lysine demethylase 4E): biochemical pActivity 4.5
- KMT2A (lysine methyltransferase 2A): biochemical pActivity 4.15
- MAPT (microtubule associated protein tau): biochemical pActivity 4.95
- NFKB1 (nuclear factor kappa B subunit 1): biochemical pActivity 5.18
- NFKB2 (nuclear factor kappa B subunit 2): biochemical pActivity 5.18
- NPC1 (NPC intracellular cholesterol transporter 1): biochemical pActivity 5.5
- RAB9A (RAB9A, member RAS oncogene family): biochemical pActivity 5.85
- RELA (RELA proto-oncogene, NF-kB subunit): biochemical pActivity 5.18
- SMN1 (survival of motor neuron 1, telomeric): biochemical pActivity 4.95
- TDP1 (tyrosyl-DNA phosphodiesterase 1): biochemical pActivity 4.5
